Organism: Rattus norvegicus
Source: miEAA, GO Annotations indirect mature

microRNAs (5):
rno-miR-1-3p, rno-miR-206-3p, rno-miR-290, rno-miR-338-3p, rno-miR-433-3p

microRNA set: positive regulation of cell size (GO:0045793)
